autosomal recessive cutis laxa type IIIB
Saccharomyces cerevisiae S288C, Alliance of Genome Resources disease annotations

An autosomal recessive cutis laxa type III that has material basis in homozygous or compound heterozygous mutation in the PYCR1 gene on chromosome 17q25.

Identifier: DOID:0070138
Synonyms: ARCL3B; De Barsy syndrome B
Parent terms: is a autosomal recessive cutis laxa type III
Evidence codes: IEA electronic annotation

Associated genes (1):
- PRO3 (pyrroline-5-carboxylate reductase): implicated via orthology, IEA based on PYCR1 (Hsa)
